Organism: Rattus norvegicus
Source: Gene Ontology annotations
Aspect: cellular component
Evidence codes: EXP inferred from experiment; IBA biological aspect of ancestor; IDA direct assay; IEA electronic annotation; ISO sequence orthology; ISS sequence or structural similarity; TAS traceable author statement

Genes annotated directly (133):
- Prkn (parkin RBR E3 ubiquitin protein ligase): located in, IDA (part of dopaminergic neuron; part of substantia nigra) PMID:12150907
- Sec22b (SEC22 homolog B, vesicle trafficking protein): is active in, IBA | located in, EXP PMID:14742712; IEA; ISO
- Eef1a2 (eukaryotic translation elongation factor 1 alpha 2): is active in, ISS; ISO | located in, ISS; IEA
- Slc37a4 (solute carrier family 37 member 4): is active in, IBA; IEA | located in, ISO
- Gria1 (glutamate ionotropic receptor AMPA type subunit 1): located in, IDA PMID:15456832; IEA
- Kcnma1 (potassium calcium-activated channel subfamily M alpha 1): located in, EXP PMID:11278440; IEA
- Ndrg4 (NDRG family member 4): located in, IDA PMID:11978392
- Hpd (4-hydroxyphenylpyruvate dioxygenase): is active in, IBA | located in, IDA PMID:12867153; IEA
- Mogs (mannosyl-oligosaccharide glucosidase): is active in, IBA | located in, EXP PMID:1885588; IEA; ISO
- Aldh3a2 (aldehyde dehydrogenase 3 family, member A2): located in, IDA PMID:1717467; IEA
- Ufl1 (Ufm1-specific ligase 1): is active in, ISS; IBA; ISO | located in, ISS; IEA; ISO
- Preb (prolactin regulatory element binding): is active in, IDA PMID:11422940; IBA | located in, IEA
- Alg10 (ALG10, alpha-1,2-glucosyltransferase): is active in, ISS | located in, EXP PMID:9722534; IEA
- Tmem35a (transmembrane protein 35A): located in, EXP PMID:26875622; IEA; ISO
- Cyb5r3 (cytochrome b5 reductase 3): is active in, ISO | located in, IDA PMID:14561759; IDA PMID:8978818; IEA; ISO
- Itpr3 (inositol 1,4,5-trisphosphate receptor, type 3): is active in, IDA (part of presynapse) PMID:10096607; IDA (part of presynapse; part of amygdala) PMID:10096607; IDA (part of presynapse; part of forebrain) PMID:10096607; IDA (part of presynapse; part of olfactory cortex) PMID:10096607; 1 more | located in, IDA PMID:15533917; IDA PMID:15537642; EXP PMID:8388391; TAS; 2 more
- Cds2 (CDP-diacylglycerol synthase 2): is active in, IBA | located in, EXP PMID:29253589; IEA; ISO
- P2rx6 (purinergic receptor P2X 6): located in, IDA PMID:12077178
- Stard3nl (STARD3 N-terminal like): colocalizes with, IEA | located in, ISO
- Itpr1 (inositol 1,4,5-trisphosphate receptor, type 1): is active in, IBA | located in, IDA PMID:10506212; IDA PMID:15533917; IDA PMID:15911880; TAS; 2 more
- Lman1 (lectin, mannose-binding, 1): is active in, IBA; ISO | located in, IEA
- Phtf1 (putative homeodomain transcription factor 1): located in, IDA PMID:12604659; IEA
- Ebp (EBP, cholestenol delta-isomerase): is active in, IEA; ISO | located in, ISS; IEA
- Slc10a7 (solute carrier family 10, member 7): located in, EXP PMID:17628207; IEA; ISO
- Itpr2 (inositol 1,4,5-trisphosphate receptor, type 2): is active in, IBA | located in, IDA PMID:10969001; IDA PMID:15533917; TAS; ISS; 2 more
- Cyp2c23 (cytochrome P450, family 2, subfamily c, polypeptide 23): located in, IDA PMID:14742258; IEA
- Kcna2 (potassium voltage-gated channel subfamily A member 2): located in, EXP PMID:10896669; IEA
- Arln (allregulin): is active in, IEA; ISO | located in, ISS; IEA
- Dpm2 (dolichyl-phosphate mannosyltransferase subunit 2, regulatory): located in, EXP PMID:9724629; IEA; ISO
- Tmem67 (transmembrane protein 67): located in, IDA PMID:19815549; IEA; ISO
- Tmem63b (transmembrane protein 63B): is active in, ISO | located in, ISO
- Cyp2c11 (cytochrome P450, subfamily 2, polypeptide 11): located in, IDA PMID:2434473; IEA; ISO
- Cant1 (calcium activated nucleotidase 1): located in, IDA PMID:12167635; IEA; ISO
- Slc39a7 (solute carrier family 39 member 7): is active in, IBA | located in, EXP PMID:28232492; IEA; ISO
- Bcl2 (BCL2, apoptosis regulator): is active in, ISS; ISO | located in, IEA; ISO
- Stx17 (syntaxin 17): located in, EXP PMID:21545355; ISS; IEA; ISO
- Gja1 (gap junction protein, alpha 1): located in, TAS
- Clic4 (CLIC family member 4): located in, EXP PMID:9295337; IEA
- Tkt (transketolase): located in, IDA PMID:16116031
- Bcap31 (B-cell receptor-associated protein 31): located in, IDA PMID:11042173; IEA; ISO
- Ermp1: located in, EXP PMID:23679341; IEA
- Dio1 (iodothyronine deiodinase 1): located in, IDA PMID:7744884; IEA
- Tmco5a (transmembrane and coiled-coil domains 5A): located in, EXP PMID:30632224; IEA
- Gosr2 (golgi SNAP receptor complex member 2): is active in, IBA | located in, EXP PMID:9094723; IEA; ISO
- Tab1 (TGF-beta activated kinase 1/MAP3K7 binding protein 1): is active in, IEA; ISO | located in, IEA; ISO
- Tmem147 (transmembrane protein 147): is active in, ISS; ISO | located in, ISS; IEA; ISO
- Serinc2 (serine incorporator 2): located in, ISS PMID:16120614
- Cept1 (choline/ethanolamine phosphotransferase 1): is active in, IBA; IEA; ISO | located in, ISS; IEA; ISO
- Sec22a (SEC22 homolog A, vesicle trafficking protein): located in, EXP PMID:8621431; ISS; IEA; ISO
- Hhat (hedgehog acyltransferase): is active in, IEA; ISO | located in, IEA; ISO
- Selenot (selenoprotein T): is active in, IBA | located in, IDA PMID:18198219; IEA; ISO
- Cdk5rap3 (CDK5 regulatory subunit associated protein 3): is active in, ISS; ISO | located in, ISS; IEA
- Sc5d (sterol-C5-desaturase): is active in, IDA PMID:4019441; IBA; IEA; ISO | located in, IEA
- Drd1 (dopamine receptor D1): located in, EXP PMID:11331877; IEA
- Dlg1 (discs large MAGUK scaffold protein 1): located in, EXP PMID:10629225; EXP PMID:15044483; TAS; IEA
- Kcnk2 (potassium two pore domain channel subfamily K member 2): located in, EXP PMID:24196565; IEA
- Cyp2j4 (cytochrome P450, family 2, subfamily j, polypeptide 4): located in, IDA PMID:9143331; EXP PMID:9606960; IEA
- Pdcd6 (programmed cell death 6): located in, EXP PMID:27276012; IEA; ISO
- Pigw (phosphatidylinositol glycan anchor biosynthesis, class W): located in, IDA PMID:14517336; IEA
- Npr1 (natriuretic peptide receptor 1): located in, IDA PMID:7552344
- Gper1 (G protein-coupled estrogen receptor 1): located in, EXP PMID:21242460; IDA PMID:24262995; IEA; ISO
- Usp19 (ubiquitin specific peptidase 19): located in, EXP PMID:19015242; ISS; IEA; ISO
- Retsat (retinol saturase): is active in, IBA; ISO | located in, ISS; IEA; ISO; ISS PMID:15358783
- Srebf1 (sterol regulatory element binding transcription factor 1): located in, TAS; ISS; IEA; ISO
- Fads2 (fatty acid desaturase 2): is active in, IEA; ISO | located in, TAS; IEA
- Chrna7 (cholinergic receptor nicotinic alpha 7 subunit): is active in, TAS (part of urothelial cell) PMID:22250215
- Slc8a3 (solute carrier family 8 member A3): located in, EXP PMID:16914199; ISS; IEA; ISO
- Srd5a3 (steroid 5 alpha-reductase 3): is active in, ISO | located in, EXP PMID:8486680; IEA
- Furin (furin (paired basic amino acid cleaving enzyme)): located in, IDA PMID:16541018
- Cpt1c (carnitine palmitoyltransferase 1c): is active in, IBA; ISO | located in, IDA PMID:18192268; IEA; ISO
- Fdft1 (farnesyl diphosphate farnesyl transferase 1): is active in, IBA | located in, IDA PMID:8509416; IEA
- Rab1a (RAB1A, member RAS oncogene family): located in, IDA PMID:8807639
- Cyp4a8 (cytochrome P450, family 4, subfamily a, polypeptide 8): located in, IDA PMID:15618658; IEA
- Marchf2 (membrane associated ring-CH-type finger 2): located in, EXP PMID:15689499; IEA; ISO
- Pigx (phosphatidylinositol glycan anchor biosynthesis, class X): located in, IDA PMID:15635094; IEA
- Sts (steroid sulfatase): located in, IDA PMID:2703703; ISS; IEA; ISO
- Tmco1 (transmembrane and coiled-coil domains 1): is active in, IBA; ISO | located in, IEA; ISS; ISO
- Rdh16 (retinol dehydrogenase 16): is active in, IBA | located in, IDA PMID:11601977; IEA
- Cyp1a1 (cytochrome P450, family 1, subfamily a, polypeptide 1): located in, EXP PMID:9348277; IEA
- Lpin2 (lipin 2): is active in, IBA; ISO | located in, ISO
- Cyp3a23-3a1 (cytochrome P450, family 3, subfamily a, polypeptide 23-polypeptide 1): located in, IDA PMID:8841512; IEA
- Ube2j1 (ubiquitin-conjugating enzyme E2, J1): is active in, IEA; ISO | located in, IEA; ISO
- Pgap1 (post-GPI attachment to proteins inositol deacylase 1): located in, IDA PMID:14734546; IEA
- Tmed2 (transmembrane p24 trafficking protein 2): located in, EXP PMID:10214941; IDA PMID:8663407; IEA; ISO
- Sacm1l (SAC1 like phosphatidylinositide phosphatase): located in, IDA PMID:10887188; IEA; ISO
- Sec31a (SEC31 homolog A, COPII component): located in, EXP PMID:10574704; IEA
- Vamp7 (vesicle-associated membrane protein 7): located in, IDA PMID:16495485; IEA
- Serinc1 (serine incorporator 1): located in, IDA PMID:16120614; IEA
- B3gat1 (beta-1,3-glucuronyltransferase 1): located in, IDA PMID:19181664; IEA
- Lrit1 (leucine-rich repeat, Ig-like and transmembrane domains 1): is active in, IBA | located in, IDA PMID:10777785; IEA
- Yif1b (Yip1 interacting factor homolog B, membrane trafficking protein): is active in, IBA | located in, EXP PMID:26077767; IEA; ISO
- Vapa (VAMP associated protein A): is active in, IBA; ISO | located in, IDA PMID:24262037; IEA; ISO
- Pnpt1 (polyribonucleotide nucleotidyltransferase 1): located in, IDA PMID:191106
- Sln (sarcolipin): is active in, IEA; ISO | located in, ISS; IEA
- Gabbr1 (gamma-aminobutyric acid type B receptor subunit 1): located in, IDA PMID:17924569
- Elovl5 (ELOVL fatty acid elongase 5): is active in, IBA; IEA; ISO | located in, IEA; ISO
- Rab2a (RAB2A, member RAS oncogene family): located in, IDA PMID:8807639; ISS; IEA
- Tmem68 (transmembrane protein 68): is active in, IEA; ISO | located in, ISO
- Rtn2 (reticulon 2): is active in, IBA | located in, EXP PMID:18096700; IEA; ISO
- Pitpnb (phosphatidylinositol transfer protein, beta): located in, IDA PMID:18636990; IEA
- Cdipt (CDP-diacylglycerol--inositol 3-phosphatidyltransferase): located in, EXP PMID:3032971; IEA
- Plpp3 (phospholipid phosphatase 3): located in, IDA PMID:8939937; IEA; ISO
- Fmo1 (flavin containing dimethylaniline monoxygenase 1): located in, EXP PMID:8504165; ISS; IEA; ISO
- Rtn4 (reticulon 4): is active in, IBA | located in, IDA PMID:10231557; ISS; IEA; ISO
- Scd (stearoyl-CoA desaturase): is active in, IBA; IEA; ISO | located in, ISS; IEA; ISO
- Cyp4a1 (cytochrome P450, family 4, subfamily a, polypeptide 1): located in, EXP PMID:3027069; IEA
- Nox4 (NADPH oxidase 4): located in, EXP PMID:15322091; IEA; ISO
- Sigmar1 (sigma non-opioid intracellular receptor 1): located in, EXP PMID:15466698; IEA; ISO
- Pomk (protein-O-mannose kinase): is active in, IBA; ISO | located in, IEA; ISO
- Arl6ip5 (ARF like GTPase 6 interacting protein 5): located in, EXP PMID:11096102; IEA; ISO
- Atl1 (atlastin GTPase 1): located in, IDA PMID:14506257; IEA; ISO
- Vkorc1 (vitamin K epoxide reductase complex, subunit 1): is active in, ISO | located in, EXP PMID:23772386; EXP PMID:23928358; IEA; ISO
- Clcc1 (chloride channel CLIC-like 1): is active in, IBA | located in, EXP PMID:11279057; IEA; ISO
- Cyb5a (cytochrome b5 type A): is active in, IBA | located in, IDA PMID:12761189; IEA
- Cds1 (CDP-diacylglycerol synthase 1): is active in, IBA | located in, EXP PMID:29253589; IDA PMID:9083091; IEA; ISO
- Stim1 (stromal interaction molecule 1): located in, EXP PMID:16208375; ISS; IEA; ISO
- Mgst1 (microsomal glutathione S-transferase 1): is active in, IDA PMID:27913278 | located in, EXP PMID:6439207; IEA
- Pja2 (praja ring finger ubiquitin ligase 2): located in, EXP PMID:7623148; IEA; ISO
- Dhrs7b (dehydrogenase/reductase 7B): located in, EXP PMID:17522052; EXP PMID:18775470; IEA
- Cyp2e1 (cytochrome P450, family 2, subfamily e, polypeptide 1): located in, IDA PMID:19401463; IEA
- Lpin1 (lipin 1): is active in, ISO | located in, ISO
- Cyp2u1 (cytochrome P450, family 2, subfamily u, polypeptide 1): located in, EXP PMID:14975754; IEA; ISO
- Grin3a (glutamate ionotropic receptor NMDA type subunit 3A): located in, TAS
- Pgap2 (post-GPI attachment to proteins 2): is active in, IBA | located in, IDA PMID:16407401
- Agmo (alkylglycerol monooxygenase): is active in, IBA; IEA; ISO | located in, IEA; ISO
- Uxs1 (UDP-glucuronate decarboxylase 1): is active in, ISS; ISO | located in, ISS; IEA
- Tmed10 (transmembrane p24 trafficking protein 10): located in, IDA PMID:8663407; EXP PMID:9472029; IEA; ISO
- Pigl (phosphatidylinositol glycan anchor biosynthesis, class L): located in, IDA PMID:9188481; IEA; ISO
- Atf6 (activating transcription factor 6): located in, EXP PMID:22682248; IEA; ISO
- Tyro3 (TYRO3 protein tyrosine kinase): located in, IDA PMID:9175267
- Bnip3 (BCL2 interacting protein 3): is active in, IBA; IEA; ISO
- Agpat2 (1-acylglycerol-3-phosphate O-acyltransferase 2): is active in, IEA; ISO | located in, ISO
- Yipf5 (Yip1 domain family, member 5): located in, EXP PMID:11489904; IEA; ISO

Genes annotated directly: located in, IEA (225):
AABR07004560.1, AABR07005775.1, AABR07021955.1, AABR07054614.1, Acsl3, Acsl5, Agtrap, Alg1, Alg12, Alg9, Alox5ap, Ankrd13c, Atg2b, Atp6ap1l, Card19, Cnih2, Creb3l4, Cyb5r1, Cyb5r2, Cyb5rl, Cyp26a1, Cyp2a1, Cyp2a2, Cyp2a3, Cyp2ab1,
Cyp2ac1, Cyp2b1, Cyp2b12, Cyp2b14, Cyp2b15, Cyp2b2, Cyp2b21, Cyp2b3, Cyp2c12, Cyp2c13, Cyp2c22, Cyp2c24, Cyp2c55, Cyp2c6, Cyp2c66, Cyp2c6v1l1, Cyp2c7, Cyp2c7l1, Cyp2d1, Cyp2d2, Cyp2d3, Cyp2d4, Cyp2d5, Cyp2f4, Cyp2g1,
Cyp2j10, Cyp2j16, Cyp2j3, Cyp2r1, Cyp2t1, Cyp2w1, Cyp39a1, Cyp3a18, Cyp3a2, Cyp3a62, Cyp3a73, Cyp3a9, Cyp4a2, Cyp4a2l1, Cyp4a3, Cyp4b1, Cyp4f1, Cyp4f17, Cyp4f37, Cyp4f4, Cyp4f5, Cyp4f6, Cyp7a1, Cyp7b1, Cyp8b1,
Dad1, Ddn, Degs1l1, Degs1l2, Dhh, Dipk1a, Dipk1b, Dipk1c, Dnajc1, Dnajc14, Dpagt1, Duoxa1, Ei24, Eif5a2, ENSRNOG00000064831, ENSRNOG00000064959, ENSRNOG00000065137, Ephx1, Erap1, Erg28, Ergic2, Ermard, Extl1, Extl2, Extl3,
Fa2h, Faah, Fads2b, Fads3, Flrt1, Fmo13, Fmo4, Fmo6, Fmo9, Fmol, G6pc3, Gabarapl4, Gsg1, Gulo, Hhatl, Hsd3b3, Hsd3b5, Hsd3b7, Ihh, Klhl14, Lctl, LOC100911718, LOC100912642, LOC103691092, LOC120094610,
LOC120098584, LOC120102490, LOC134483996, LOC134484015, LOC134484162, LOC134485234, Lrit3, Lrrc59, Mapk8ip1, Mgst2, Mlec, Mmp23, Mrap, Mrap2, Mrps18c, Necab3, Nr3c2, Nup210, Ormdl2, Osbpl7, Ost4, Pafah2, Pip4k2b, Pitpnm2, Plpp7,
Pml, Pom121, Por, Ppp1r15a, Prss53, Ptgfrn, Ptgs1, Rab2b, Rasgrf2, Rasgrp1, Rdh10, Rnf103, Rnf26, Rnf43, Rpn2, Scfd1, Sdr42e1, Sdr42e2, Sec22c, Sec24a, Sec24d, Sec31b, Sec61a2, Sec61gl2, Sec61gl4,
Sec61gl5, Sec63, Serp1, Serp2, Sez6l, Sez6l2, Sgk1, Shisa5, Smim14, Spatc1l, Sptssb, Srd5a1, Srd5a2, Srpra, Ssr1, Ssr2, Ssr3, Ssr4, Stim2, Stt3b, Stx18, Tapbpl, Tecrl2, Tex2, Tlr3,
Tlr7, Tmed11, Tmed4, Tmed5, Tmed6, Tmed7, Tmed9, Tmem106c, Tmem132a, Tmem214, Tmt1b, Tor1aip2, Triqk, Tusc3, Ubac2, Uchl1, Ugt1a2, Ugt1a6a, Ugt2b, Ugt2b1, Ugt2b37, Unc93b1, Use1, Vamp9, Wdr83os

Genes annotated directly: is active in, IBA | located in, ISO (10):
- Rnf183 (ring finger protein 183)
- Pigg (phosphatidylinositol glycan anchor biosynthesis, class G)
- Svip (small VCP interacting protein)
- Arl6ip1 (ARL6 interacting reticulophagy regulator 1)
- Atp13a4 (ATPase 13A4)
- Kdsr (3-ketodihydrosphingosine reductase)
- Ghitm (growth hormone inducible transmembrane protein)
- Slc35b4 (solute carrier family 35 member B4)
- Mymx (myomixer, myoblast fusion factor)
- Gdpd3 (glycerophosphodiester phosphodiesterase domain containing 3)

Genes annotated directly: located in, ISS; IEA; ISO (164):
Tecr, Lpcat1, Creb3l2, Wls, Emc10, Chrm3, Rpe65, Grm6, Pld3, Panx1, Klhl41, Pofut4, Tmem98, Aqp11, Sorl1, Zdhhc12, Zdhhc22, Pnpla7, Acsl4, Lbr, Ugt2b7, Pitpnm1, Gabarapl2, Zfyve27, Tap1,
Emc8, Clstn1, Reep5, Cftr, Sar1b, Cyp1b1, Ptdss2, Tmem174, Vmp1, Rheb, Psen1, Atp2a3, Slc30a1, Tor1a, Abcb6, Rnf185, Nat8b, Psenen, Flvcr2, Rab10, Ctdnep1, Mx1, Cspg5, Otulinl, Atp6ap2,
Calu, Kdelr1, Reep6, Mbtps1, Ltc4s, Plpp6, Atg14, Icmt, Gpat3, Gucy2c, Alg14, Acsl6, Sec11c, Dhcr24, Tmem63c, Hmox1, Sec11a, Plod3, Clstn2, Pigm, Mtor, Rhbdd1, Parp16, Mapkap1, Agpat4,
Zfand2b, Arxes1, Trpm1, Sgpl1, Lmbrd1, Tmem38b, Has2, Mboat2, Mr1, Emc2, Lrrc8e, Cd1d1, Tmem43, Nat8l, Alg13, Panx3, Cybc1, Krtcap2, Ptchd3, Get1, Bsg, Arxes2, Gba2, Ptdss1, Kdelr2,
Ubxn4, Bok, Atl3, Slc36a2, Pigc, Sec13, Cyp4v3, Ugt1a1, Atp2a1, Bfar, Pofut3, Tmem33, Stbd1, Dnajc16, Abcd1, Sec61a1, Psen2, Slmap, Trim13, Pi4k2b, Emc3, Ankle2, Lss, Atg9a, Camlg,
Kcnk12, Nsg1, Mest, Plpp2, Sptlc1, Zdhhc4, Otof, Dio2, Rnf5, Nat8, Lpcat2, Pomgnt2, Tmed1, Rab21, Zdhhc2, Tmed3, Degs2, Ficd, Plaat3, Rab18, Eif2ak3, Atp6ap1, Panx2, Rpn1, Gucy2e,
Gorasp2, Degs1, Bnip1, Zw10, Uba5, Mmgt1, Sec16b, Eif5a, Ldaf1, Tbxas1, Nrros, Rnf13, Lpcat3, Clcn4

Genes annotated directly: is active in, IBA | located in, IEA; ISS; ISO (6):
Saraf, Fitm2, Vapb, Hmgcr, Scap, Rce1

Genes annotated directly: is active in, IBA | located in, ISS; IEA; ISO (34):
Aadac, Abhd12, Aup1, Bscl2, Canx, Ch25h, Cyb561d2, Dhrs9, Dpy19l1, Esyt1, Gramd1a, Hsd17b2, Jph2, Mboat4, Pigv, Retreg1, Retreg2, Rhbdf1, Rnf133, Rtn1, Rtn3, Sel1l, Selenok, Sgpp1, Slc33a1,
Slc39a13, Slc71a2, Soat2, Tm6sf2, Tmbim6, Tmem178a, Tmem39a, Tram1, Xk

Genes annotated directly: located in, IEA; ISO (176):
Abcd4, Agpat3, Alg2, Alg5, Amfr, Anks4b, Anxa7, Asph, Atf6b, Atg2a, Atl2, Atp10a, Atp10b, Atp10d, Atp11a, Atp11c, Atp8b3, Becn1, Bet1, Cdc50b, Cdkal1, Cers2, Cers3, Cers4, Cers5,
Cers6, Cisd2, Clptm1l, Creb3l1, Cyp2s1, Cyp46a1, Cyp4f40, Derl1, Derl3, Disp3, Dmpk, Dolpp1, Dst, Duoxa2, Edem1, Egfr, Elapor1, Emc1, Emc4, Emc6, Emc7, Epm2a, Ergic1, Ern1, Ern2,
Ext1, Ext2, Fkbp8, Fmn2, Fxyd3, Fzd6, Gpaa1, Gpsm1, Gpx8, Gramd1c, Gramd4, Grip1, Hacd1, Hacd2, Hacd4, Hacl2, Hm13, Hmgcll1, Hsd3b2, Hsp90b1, Kcnk16, Kdelr3, Ktn1, Lmbr1l, Lmf1,
Lnpk, Lrat, Lrba, Lrrc8d, Lrrk2, Ltap1, Magt1, Man1b1, Marchf5, Marchf6, Mblac2, Mboat1, Mboat7, Mfsd2a, Mgat4d, Mia3, Mospd2, Moxd1, Mtdh, Myorg, Neu4, Nfe2l1, Nomo1, Oca2, Ormdl1,
Osbp, Osbpl3, Osbpl5, Osbpl6, Osbpl8, P4htm, Pdzd8, Pemt, Pex16, Piezo1, Piga, Pigf, Pigk, Pigo, Pigq, Pigz, Pla2g4c, Pld4, Pmel, Pnldc1, Pnpla6, Porcn, Pskh1, Ptgs2, Ptpn1,
Rab44, Rdh5, Retreg3, Ric3, Rnf139, Rtcb, Sar1a, Sdcbp, Sdr16c5, Sec16a, Sec23a, Sec23b, Sec24b, Sec24c, Sec61b, Sec61g, Selenos, Sgpp2, Slc16a11, Slc17a3, Slc35g1, Smpd5, Spcs1, Spcs2, Spcs3,
Spink5, Sppl2c, Sptssa, Stt3a, Surf4, Syvn1, Tlr9, Tm4sf20, Tmem14a, Tmem151a, Tmem170a, Tmprss3, Tmtc2, Tmx3, Tmx4, Traf3ip3, Trex1, Trim59, Ube2j2, Ubqln4, Ugt1a9, Vma12, Vps13c, Vrk2, Xbp1,
Zfyve1

Genes annotated directly: is active in, IBA (40):
LOC134483037, Faim2, Calr3, Rnf121, Tram2, Igtp, Tmbim7, Gdpd1, Ifi47, Slc35b2, Tmem258l3, Slc27a3, Tmem258b, Scd3, Vti1b, Ifgga2l1, RGD1559575, Tmem258l5, Sgms2, Ifgga4l, Irgm, Myrfl, Lman2, Tex261, Slc35b3,
Vti1a, Abhd12b, Cnih4, Dpy19l4, Calr, Slc27a1, Dnajc25, Fmn1, Scd4, Grina, Sgms1, Chpt1, Lman1l, Sel1l2, Tmem258l2

Genes annotated directly: is active in, IBA | located in, IEA (14):
Jph4, Mogat1, Lmf2, Mospd4, Bcap29, Clgn, Reep3, Slc27a6, Reep4, Dgat2l6, Awat1, Msmo1, Mogat2, Ero1b

Genes annotated directly: is active in, ISO | located in, ISS; IEA; ISO (5):
- Atp2a2
- Acsl1 (acyl-CoA synthetase long-chain family member 1)
- Vkorc1l1 (vitamin K epoxide reductase complex subunit 1L1)
- Pln (phospholamban)
- Clstn3 (calsyntenin 3)

Genes annotated directly: located in, ISO (112):
- Abcb9 (ATP binding cassette subfamily B member 9)
- Acer1 (alkaline ceramidase 1)
- Agpat1 (1-acylglycerol-3-phosphate O-acyltransferase 1)
- Agpat5 (1-acylglycerol-3-phosphate O-acyltransferase 5)
- Ano5 (anoctamin 5)
- Antxr2 (ANTXR cell adhesion molecule 2)
- Aph1a (aph-1A gamma-secretase subunit)
- Apoo (apolipoprotein O)
- Arhgap32 (Rho GTPase activating protein 32)
- Atp8b2 (ATPase phospholipid transporting 8B2)
- Atxn3 (ataxin 3)
- C2cd2l (C2CD2-like)
- Cacfd1 (calcium channel flower domain containing 1)
- Calhm1 (calcium homeostasis modulator 1)
- Casp4 (caspase 4)
- Cd4 (Cd4 molecule)
- Cers1 (ceramide synthase 1)
- Ckap4 (cytoskeleton-associated protein 4)
- Cln3 (CLN3 lysosomal/endosomal transmembrane protein, battenin)
- Creb3 (cAMP responsive element binding protein 3)
- Cyp19a1 (cytochrome P450, family 19, subfamily a, polypeptide 1)
- Dcstamp (dendrocyte expressed seven transmembrane protein)
- Dhrs7 (dehydrogenase/reductase 7)
- Dnajb2 (DnaJ heat shock protein family (Hsp40) member B2)
- Dpep1 (dipeptidase 1)
- Dse (dermatan sulfate epimerase)
- Eda (ectodysplasin-A)
- Entpd2 (ectonucleoside triphosphate diphosphohydrolase 2)
- Erp44
- Gimap1 (GTPase, IMAP family member 1)
- Gnai3 (G protein subunit alpha i3)
- Gpat4 (glycerol-3-phosphate acyltransferase 4)
- Hspa5 (heat shock protein family A (Hsp70) member 5)
- Ifi27 (interferon, alpha-inducible protein 27)
- Ildr2 (immunoglobulin-like domain containing receptor 2)
- Irag2 (inositol 1,4,5-triphosphate receptor associated 2)
- Ksr1 (kinase suppressor of ras 1)
- Lclat1 (lysocardiolipin acyltransferase 1)
- Lpcat4 (lysophosphatidylcholine acyltransferase 4)
- Lpgat1 (lysophosphatidylglycerol acyltransferase 1)
- Marchf1 (membrane associated ring-CH-type finger 1)
- Marchf8 (membrane associated ring-CH-type finger 8)
- Ostc (oligosaccharyltransferase complex non-catalytic subunit)
- Peds1 (plasmanylethanolamine desaturase 1)
- Pigh (phosphatidylinositol glycan anchor biosynthesis, class H)
- Pigp (phosphatidylinositol glycan anchor biosynthesis, class P)
- Pkmyt1 (protein kinase, membrane associated tyrosine/threonine 1)
- Ptges (prostaglandin E synthase)
- Rdh11 (retinol dehydrogenase 11)
- Rdh12 (retinol dehydrogenase 12)
- Reep1 (receptor accessory protein 1)
- Rictor (RPTOR independent companion of MTOR, complex 2)
- Rnf145 (ring finger protein 145)
- Rnf19b (ring finger protein 19B)
- Rnft1 (ring finger protein, transmembrane 1)
- RT1-Da (RT1 class II, locus Da)
- RT1-Db1 (RT1 class II, locus Db1)
- RT1-M3-1 (RT1 class Ib, locus M3, gene 1)
- Saysd1 (SAYSVFN motif domain containing 1)
- Serac1 (serine active site containing 1)
- Slc18a1 (solute carrier family 18 member A1)
- Slc28a3 (solute carrier family 28 member 3)
- Slc30a5 (solute carrier family 30 member 5)
- Slc35a2 (solute carrier family 35 member A2)
- Slc35d1 (solute carrier family 35 member D1)
- Slc35d3 (solute carrier family 35, member D3)
- Slc37a1 (solute carrier family 37 member 1)
- Slc39a1 (solute carrier family 39 member 1)
- Slc43a1 (solute carrier family 43 member 1)
- Slc51a (solute carrier family 51 member A)
- Slc9a6 (solute carrier family 9 member A6)
- Smim30 (small integral membrane protein 30)
- Smim48 (small integral membrane protein 48)
- Smpd4 (sphingomyelin phosphodiesterase 4)
- Spast (spastin)
- Sppl3 (signal peptide peptidase like 3)
- Sri (sorcin)
- Stard3 (StAR-related lipid transfer domain containing 3)
- Tapbp (TAP binding protein)
- Tbc1d20 (TBC1 domain family, member 20)
- Tex264 (testis expressed 264, ER-phagy receptor)
- Tlcd3b (TLC domain containing 3B)
- Tmbim4 (transmembrane BAX inhibitor motif containing 4)
- Tmc8 (transmembrane channel-like 8)
- Tmcc1 (transmembrane and coiled-coil domain family 1)
- Tmcc2 (transmembrane and coiled-coil domain family 2)
- Tmcc3 (transmembrane and coiled-coil domain family 3)
- Tmem116 (transmembrane protein 116)
- Tmem119 (transmembrane protein 119)
- Tmem203 (transmembrane protein 203)
- Tmem213 (transmembrane protein 213)
- Tmem259 (transmembrane protein 259)
- Tmem50b (transmembrane protein 50B)
- Tmem86a (transmembrane protein 86A)
- Tpte2 (transmembrane phosphoinositide 3-phosphatase and tensin homolog 2)
- Trpc2 (transient receptor potential cation channel subfamily C member 2)
- Trpm8 (transient receptor potential cation channel, subfamily M, member 8)
- Tspo2 (translocator protein 2)
- Ubxn8 (UBX domain protein 8)
- Ugt2b34l1 (UDP glucuronosyltransferase 2 family, polypeptide B34 like 1)
- Usp17l8 (ubiquitin specific peptidase 17 like family member 8)
- Usp17la (ubiquitin specific peptidase 17-like A)
- Usp17la2 (ubiquitin specific peptidase 17-like a2)
- Usp17lh (ubiquitin specific peptidase 17 like H)
- Vps13a (vacuolar protein sorting 13 homolog A)
- Xndc1n (XRCC1 N-terminal domain containing 1, N-terminal like)
- Yipf7 (Yip1 domain family, member 7)
- Zdhhc1 (zDHHC palmitoyltransferase 1)
- Zdhhc11 (zDHHC palmitoyltransferase 11)
- Zdhhc14 (zDHHC palmitoyltransferase 14)
- Zdhhc16 (zDHHC palmitoyltransferase 16)
- Zdhhc6 (zDHHC palmitoyltransferase 6)

Genes annotated directly: is active in, IBA | located in, IEA; ISO (57):
Acer3, Atp13a1, Awat2, Cyp4f39, Derl2, Dnajb12, Dnajb14, Dnajc18, Dolk, Dpm1, Dpm3, Dpy19l3, Elovl1, Elovl2, Elovl3, Elovl4, Elovl6, Elovl7, Ergic3, Erlin1, Erlin2, Esyt2, Esyt3, Fitm1, Frey1,
Gramd2a, Hacd3, Herpud1, Hsd11b1, Jagn1, Jph1, Jph3, Lman2l, Mia2, Mlana, Mogat3, Myrf, Nus1, Pigb, Reep2, Rhbdf2, Rnf180, Rnf186, Rrbp1, Selenon, Slc27a2, Slc27a4, Slc27a5, Slc35b1, Slc37a2,
Slc37a3, Tmem208, Vma21, Wfs1, Xxylt1, Yif1a, Zmpste24

Genes annotated directly: located in, ISS; IEA (46):
Ugt1a3, Fmo3, Pnpla8, Rab9a, Ugt1a7c, Srprb, Abcc12, Ugt2b15, Cyp26b1, Fmo5, Ugt1a5, Armc10, Pigs, Emc9, Sptlc2, Tmem86b, Taar1, Pigu, Lrrc8c, Stimate, Hsd17b6, Tmem39b, Abca17, Tmem109, Mctp1,
Cyp1a2, G6pc1, Oas1b, Fmo2, Ikbip, Cyp4x1, Sort1, Ptgis, Creb3l3, Ugt1a8, Ugt2b35, Cd74, Mospd1, Srebf2, Gpr37, Flrt2, Cyp4f18, Flrt3, Cln8, Hmox2, Pld1

Genes annotated directly: is active in, ISO | located in, IEA; ISO (10):
Arv1, B3glct, Cideb, Ddrgk1, Gramd1b, Pomt2, Tmx1, Vcp, Zdhhc9, Znrf4

Genes annotated directly: is active in, IBA; IEA; ISO | located in, IEA (4):
Alg8, Selenoi, Rft1, Alg11

Genes annotated directly: is active in, IEA; ISO | located in, IEA (4):
Dhdds Sqle Cyp51 Alg3

Genes annotated directly: is active in, ISO | located in, IEA (8):
- Sec62 (SEC62 preprotein translocation factor)
- Hsd3b1 (hydroxy-delta-5-steroid dehydrogenase, 3 beta- and steroid delta-isomerase 1)
- Rnf170 (ring finger protein 170)
- Rab5if (RAB5 interacting factor)
- Tm7sf2 (transmembrane 7 superfamily member 2)
- Ggcx (gamma-glutamyl carboxylase)
- Pign (phosphatidylinositol glycan anchor biosynthesis, class N)
- Pofut2 (protein O-fucosyltransferase 2)

Genes annotated directly: is active in, IBA; ISO | located in, ISS; IEA; ISO (9):
- Ncln (nicalin)
- Tmem41b (transmembrane protein 41B)
- Dgat1 (diacylglycerol O-acyltransferase 1)
- Hsd17b7 (hydroxysteroid (17-beta) dehydrogenase 7)
- Soat1 (sterol O-acyltransferase 1)
- Tmx2 (thioredoxin-related transmembrane protein 2)
- Ccdc47 (coiled-coil domain containing 47)
- Sting1 (stimulator of interferon response cGAMP interactor 1)
- Dgat2 (diacylglycerol O-acyltransferase 2)

Genes annotated directly: is active in, IBA | located in, ISS; IEA (5):
- Scd2 (stearoyl-Coenzyme A desaturase 2)
- Ier3ip1 (immediate early response 3 interacting protein 1)
- Ero1a
- Dhcr7 (7-dehydrocholesterol reductase)
- Alg6 (ALG6, alpha-1,3-glucosyltransferase)

Genes annotated directly: located in, IEA; ISS; ISO (4):
Ddost, Ormdl3, Rsad2, Tap2

Genes annotated directly: is active in, ISO (5):
- Hsd17b3 (hydroxysteroid (17-beta) dehydrogenase 3)
- Erln (endoregulin)
- Steep1 (STING1 ER exit protein 1)
- Tmem260 (transmembrane protein 260)
- Map3k7 (mitogen activated protein kinase kinase kinase 7)

Genes annotated directly: is active in, IEA; ISO | located in, ISS; IEA; ISO (6):
- Hsd17b12 (hydroxysteroid (17-beta) dehydrogenase 12)
- Insig2 (insulin induced gene 2)
- Nsdhl (NAD(P) dependent 3-beta-hydroxysteroid dehydrogenase NSDHL)
- Pcyt1a (phosphate cytidylyltransferase 1A, choline)
- Pomt1 (protein-O-mannosyltransferase 1)
- Ubiad1 (UbiA prenyltransferase domain containing 1)

Genes annotated directly: is active in, IEA; ISO (6):
- Mrln (myoregulin)
- Rnf144a (ring finger protein 144A)
- Sik2 (salt-inducible kinase 2)
- Frrs1l (ferric-chelate reductase 1-like)
- Slc26a9 (solute carrier family 26 member 9)
- Tmem94 (transmembrane protein 94)

Genes annotated directly: located in, ISS; ISO (7):
- Rab43 (RAB43, member RAS oncogene family)
- Hpn (hepsin)
- Pyurf (PIGY upstream open reading frame)
- Dtnbp1 (dystrobrevin binding protein 1)
- Bax (BCL2 associated X, apoptosis regulator)
- Tmco4 (transmembrane and coiled-coil domains 4)
- Izumo1 (izumo sperm-oocyte fusion 1)

Genes annotated directly: is active in, ISO | located in, ISS; IEA (5):
- Insig1 (insulin induced gene 1)
- Shh (sonic hedgehog signaling molecule)
- Cyp17a1 (cytochrome P450, family 17, subfamily a, polypeptide 1)
- Cyp21a1 (cytochrome P450, family 21, subfamily a, polypeptide 1)
- Fads1 (fatty acid desaturase 1)

Genes annotated directly: located in, TAS; IEA (6):
Grin1, Grin2a, Grin2b, Grin2c, Grin2d, Grin3b

Shown not to apply (2):
- Wdr81 (WD repeat domain 81): located in, ISO
- Cpt1a (carnitine palmitoyltransferase 1A): located in, IDA PMID:12401113

Further genes annotated to more specific terms (135):
Afg2b Akap6 Aldob Aqp8 B2m Bbs5 Camk2b Camk2d Camk2g Casq1 Cherp Dhrs7c Epm2aip1 Erlec1 Faf1 Faf2 Fam8a1 Fkbp1a Fkbp1b Ftcd Gdf1 Gnrh1 H2-m10.6l H2-q7-ps1 Has1
Has3 Hrc LOC100910017 LOC102550734 LOC120093557 Maco1 Map3k5 Mgat2 Mmgt2 Napepld Nos1 Nos1ap Nploc4 Os9 Ostcl1 Pdia3 Pgrmc1 Pi4kb Pigt Pik3r1 Plod1 Plod2 Rho Rnf125 Rp9
Rpl10 Rpl11 Rpl23 Rpl27 Rpl29 Rpl31 Rpl31l12 Rpl31l15 Rpl31l2 Rpl31l7 Rpl31l9 Rpl32 Rpl35 Rpl6 Rps15 Rps16 Rps17 Rps18 Rps18l1 Rps20 Rps23 Rps26 Rps28 Rps29 Rps3
Rpsa RT1-A RT1-A1 RT1-A2 RT1-A3 RT1-CE1 RT1-CE10 RT1-CE11 RT1-CE12 RT1-CE13 RT1-CE14 RT1-CE15 RT1-CE16 RT1-CE2 RT1-CE3 RT1-CE4 RT1-CE5 RT1-Cl RT1-L3 RT1-M1-2 RT1-M1-4 RT1-M1-5 RT1-M2 RT1-M4 RT1-M5
RT1-M6-1 RT1-M6-2 RT1-N1 RT1-N2 RT1-N3 RT1-O1 RT1-O1l1 RT1-S2 RT1-S3 RT1-T18 RT1-T24-1 RT1-T24-3 RT1-T24-4 Ryr1 Ryr2 Ryr3 Slc30a7 Sppl2a Sppl2b Srl Suco Syne2 Tmem258 Tmem38a Tmem97
Traf2 Trdn Ttyh1 Uba1 Uba52 Ubxn1 Ubxn7 Ufd1 Ugt3a1 Zc3h12a

GO term: endoplasmic reticulum membrane
The lipid bilayer surrounding the endoplasmic reticulum.
Identifier: GO:0005789
Synonyms: ER membrane
Parent terms: is a organelle membrane; part of nuclear outer membrane-endoplasmic reticulum membrane network; part of endoplasmic reticulum subcompartment
Child terms with annotated genes: glycosylphosphatidylinositol-N-acetylglucosaminyltransferase (GPI-GnT) complex (6); ER ubiquitin ligase complex (7); signal peptidase complex (7); oligosaccharyltransferase complex (18); fatty acid elongase complex (2); rough endoplasmic reticulum membrane (58); smooth endoplasmic reticulum membrane (9); dolichyl-phosphate-mannose-protein mannosyltransferase complex (2); SREBP-SCAP-Insig complex (4); sarcoplasmic reticulum membrane (39); VCP-NPL4-UFD1 AAA ATPase complex (9); Derlin-1-VIMP complex (2); Derlin-1 retrotranslocation complex (8); extrinsic component of endoplasmic reticulum membrane (1); GPI-anchor transamidase complex (5); MHC class I peptide loading complex (7); UDP-N-acetylglucosamine transferase complex (8); EMC complex (11); lumenal side of endoplasmic reticulum membrane (45); cytoplasmic side of endoplasmic reticulum membrane (61); endoplasmic reticulum tubular network membrane (5); perinuclear endoplasmic reticulum membrane (4); IRE1-TRAF2-ASK1 complex (4)
